chromosome segregation: normal
Saccharomyces cerevisiae S288C, Saccharomyces Genome Database phenotype annotations

The physical separation of chromosomes and their distribution to two or more sets during mitosis or meiosis.

Genes whose perturbation gives this phenotype (1):
- BUB1 (protein kinase BUB1): activation, classical genetics, normal segregation observed in colony sectoring and diploid bimater assays PMID:21298086
